Zur-2 iModulon
Pseudomonas aeruginosa PAO1, iModulonDB, dataset precise364

Regulator: NrdR or Cobalamin or Zur
Function: Zinc uptake
Category: Metal Homeostasis
Overlap with the known regulon: precision 33%, recall 19%
Method: independent component analysis of an RNA expression compendium
Expression variance explained: 0.13%

Member genes:
- PA0878: hypothetical protein [Function unknown]
- nrdG (PA1919): class III (anaerobic) ribonucleoside-triphosphate reductase activating protein NrdG [Post-translational modification, protein turnover,and chaperones]
- nrdD (PA1920): anaerobic ribonucleoside triphosphate reductase [Nucleotide transport and metabolism]
- PA1921: hypothetical protein [Secondary metabolites biosynthesis, transport, and catabolism]
- PA1922: TonB-dependent receptor [Inorganic ion transport and metabolism]
- PA1923: cobaltochelatase subunit CobN [Coenzyme transport and metabolism]
- PA1924: hypothetical protein [Intracellular trafficking, secretion, and vesicular transport]
- PA2911: TonB-dependent receptor [Inorganic ion transport and metabolism]
- PA2912: ABC transporter ATP-binding protein [Coenzyme transport and metabolism]
- PA2913: hypothetical protein [Inorganic ion transport and metabolism]
- PA2914: ABC transporter permease [Inorganic ion transport and metabolism]
- PA4063: hypothetical protein [Inorganic ion transport and metabolism]
- PA4171: protease [Function unknown]
- PA4834: hypothetical protein [Amino acid transport and metabolism]
- PA4835: hypothetical protein [Function unknown]
- PA4836: hypothetical protein [Post-translational modification, protein turnover,and chaperones]
- PA4837: hypothetical protein [Cell wall/membrane/envelope biogenesis]
- PA4838: hypothetical protein [Function unknown]
